Transcription factor Dp family (TFDP)
Homo sapiens, HGNC gene groups

In molecular biology, transcription factor DP is a family of proteins which function as transcription factors. DP forms a heterodimer with E2F and regulates genes involved in cell cycle progression. The transcriptional activity of E2F is inhibited by the retinoblastoma protein which binds to the E2F-DP heterodimer [1] and negatively regulates the G1-S transition.

Identifier: HGNC group 987

Members (3):
- TFDP3 (transcription factor Dp family member 3)
- TFDP2 (transcription factor Dp-2)
- TFDP1 (transcription factor Dp-1)
